Organism: Homo sapiens
Source: HGNC gene groups

Members (4):
LRCH2 LRCH4 LRCH3 LRCH1

Gene group: Leucine rich repeats and calponin homology domain containing (LRCH)
References: PMID:20805893.
Identifier: HGNC group 2324
